Set: FOXM1_MCF-7_hg19_1
Species: Homo sapiens
Database: Harmonizome dataset ENCODE Transcription Factor Binding Site Profiles
Set type: transcription factor binding site profile
Association: gene-transcription factor binding site profile associations by binding of transcription factor near transcription start site of gene in cell line
Measurement: transcription factor DNA-binding by ChIP-seq

Genes (817):
GAS2L1, LIPT2, SNIP1, MAD2L1BP, POLR2B, VRK1, HSPE1, ARL4A, NFYB, RNU4ATAC, ATOSA, STK17B, RPL3, KRTAP3-1, MIR365A, RTF2, MATCAP2, DOK7, CITED2, HMGA1P7, C21orf58, LZTR1, ZC3H6, SSR4P1, SS18,
KDM1A, TSSC4, REPS1, IFT80, TRIM59, ME3, KDM4B, TRIP4, RPL7L1, DNTTIP1, WFDC3, KLF10, CDKN3, GRK6, SEMA3B, CCDC85C, DCLRE1C, MIR4669, FANCI, BORA, CFAP45, PIGM, RPS10, MRPL40, KPNA2,
PTMS, MCEE, H2AC17, GLRX5, ENC1, NEK10, UCHL5, RAD21-AS1, AK9, H2AC21, TDRD7, BFSP1, GTF3C6, HMGB3, TARP, LOH12CR2, PCNT, H2BC5, CALM1, RO60, BATF, NABP2, CENPA, LUC7L2, DSCAM-AS1,
CCNC, SUGP1, SUN2, CCNF, MICOS10, CCDC83, ANKRD46, NAA20, CAMLG, TLNRD1, LOC100507501, SERPINA3, MIR301B, PCBP1-AS1, MIR130B, PGAP2, DHCR24, SERTAD4, PSMG1, ZDHHC20, SAPCD2, DDX59, ZDHHC5, ATL2, BMS1,
HNRNPK, MIR4530, CDC20B, PTPRE, PA2G4P4, RNF44, CDKN2D, TSC22D2, KIF5B, CDKN2C, ZNHIT2, SREK1, ADARB1, NLK, SYTL5, SHQ1, CCDC88C, GTPBP2, PPP2R5E, EPHB1, SMG7-AS1, H1-2, MTF2, MTFR2, TTF2,
ELK4, PIM1, SAR1B, ZHX2, H2AC20, ZNRF1, CHEK2, VTA1, DHX8, H4C4, TOP3B, GTSE1-DT, SCRIB, CCDC59, MARCHF7, ASF1B, H2BC21, RRM2, JADE2, FBXO8, C6orf120, TTK, CENPO, ZNF384, SALL4,
H2BC11, MBTPS2, KIAA0586, PAN3, MOB4, PLOD2, ING3, CPSF1, STIL, NCBP2, MDM2, NT5DC3, SNORA71E, AGR3, SCARNA13, AAGAB, IVNS1ABP, TMEM105, CKS2, ZNF497, LOC100288748, MAP7, KRT8, MYL12B, SHARPIN,
TCERG1, PDZK1, FNBP4, GUCD1, MAZ, MRPL1, NFATC4, TIPE1, EMC9, VPS26C, PPP4R3A, HDGF, UHRF1, H2AX, LOC647323, ELF3, RFX1, FKBP4, TFF1, RAB2B, ELP2, RNF216P1, MPHOSPH10, USP39, HBP1,
ARHGAP19-SLIT1, PRKAB2, AURKB, PNRC1, DMWD, LOC100130880, PAN3-AS1, CASP7, WDR27, FMN1, IFT122, HP1BP3, MPST, NCSTN, SKA2, H4C2, ZBTB4, H3C8, FNDC3B, CCDC146, PAPOLA, MTFR1, LRP6, MIR3610, IKBKG,
BASP1-AS1, H2BC4, ZNF24, MBNL1, RAD21, HIRA, AGFG2, UCKL1, TIPARP-AS1, H2BC17, DMPK, ATG14, PEX2, GORASP2, GTF2A1, CENPL, SPAG7, ZNF850, KANSL3, PCBP2, SNRPE, CKAP2, TMEM179B, NCAPH, TMBIM6,
HSPA13, PAK4, SEMA3C, NUDCD3, ORAI3, NDUFC2-KCTD14, MIR3648-1, NUCKS1, RHOBTB3, LNPEP, SLC25A36, TOB1, SHOX2, ARHGAP19, FGFBP3, PARPBP, SNORA13, SLC44A1, MRPS2, CLTC, ZNF410, SKA3, MRPL44, MALAT1, NAMPT,
DNAJB12, MIOS, IER5, NUAK2, MDC1, CKAP2L, HMMR, MOGS, LMNB1, RDX, GPRC5A, SMG7, NAB2, EPB41L4A-AS1, H2AC8, MAML3, GAS2L3, MIR3652, RAB13, ATXN2L, RNF26, RAN, BORCS5, ITGB2, HSPD1,
TEDC1, TBL3, AIRIM, KMT2E, INTS5, PIMREG, SGK3, ZBTB7B, OSGIN2, MIR449C, ZFAT, BRWD1, CDCA7L, NDUFC2, GOT1, DARS2, MAFB, ABCC11, GABPB1-IT1, COMMD7, HEBP2, RNF126, PDK2, SRSF3, RGS5,
C1QTNF6, SIX5, CKAP5, EIF2B4, SPRING1, RPS14, AP1G1, NR0B2, ASXL1, ZNF114, IQCH, HSPA8, SPAG5-AS1, PCF11, CYB561, MIR4429, MAT1A, TMEM60, FBXO43, SEPTIN7, MYBL1, KEAP1, ZC3H10, SNHG29, FMC1,
NR2F2, RAB8A, CAP2, SPRED2, RPL41, MIRLET7I, TDP1, KIF20A, TBL1X, HSCB, IPO11, MCM10, TAB2, PIN1, TOP2A, SSBP2, TNFSF15, COX8A, TNK2, CEP350, BIRC5, LOC643770, H1-4, POLE3, NDUFAF1,
NCAPG2, VCPKMT, PBK, SEPHS1, HINT3, CHPT1, CALM2, SLC39A6, WDR53, TOR2A, TSFM, DLEU1, NME1-NME2, BASP1, SMIM14, BUB3, PKM, MXD3, CYP1B1, NAA38, AGBL5, CFAP144, HNRNPUL1, LGALS3, METTL9,
MAF1, STC2, SNORD49B, TIPARP, KIF14, DKK1, HACL2, HES1, TIMM9, PRLR, MIR3153, CSTF1, C2CD5, SKIL, NXN, IK, TPX2, PIM3, VTI1B, FOXA1, RICTOR, GINS3, PEX13, SYT12, PBX3,
RFC5, SLC29A2, TMPO, SNX5, ZNF276, RMI1, AKR1E2, METTL4, FAM53C, MROH8, USPL1, GATA3, CEP55, ATAD2, TCHHL1, MIR4328, PTTG1, TTC41P, CDK5RAP1, ZNF473CR, GREB1, GTSE1, H4C3, SNORD15A, FBXO45,
PIERCE1, ARHGAP10, NEK2, BMS1P4, NUP37, NEMP1, AKIRIN2, SSB, CEP41, RNFT2, H3C1, FAM110A, ZNF219, RNU11, ADAT2, NUP98, AFF4, ZNF341, JPX, FREM2, SERTAD4-AS1, NOP14-AS1, MTMR14, CIP2A, FIG4,
HSP90B1, MAD2L1, INSM2, LOC374443, STT3B, STX16-NPEPL1, MTG2, H2BC10, KIF20B, MTHFD1, SFPQ, ARHGEF6, ZNF785, CILK1, NCAPD2, XPO1, TUBA1C, SHISA9, FOS, WEE1, POLR2A, ANLN, RPLP0, MPV17L2, PUS10,
SNX17, HNRNPA2B1, ESRP1, SCAND1, METTL15, ARL6IP1, RBM47, JPT1, CRKL, COX19, SMC4, H2AZ2, CDCA4, C12orf75, PCBP1, CDK19, SF3B3, CIT, THAP8, CSKMT, TMEM184A, HABP2, NUDCD2, DEPDC1, NFE2L2,
UBE2T, REEP4, ZFP36L2, FEM1B, GUSBP1, RBL2, RCCD1, LOC100507373, KIF15, KBTBD2, COX16, ID1, PHF19, MIR449B, PTRHD1, UBC, SNRPA1, COPA, CENPC, H2AC6, UBE2C, ESCO1, CENPU, ERCC6, RPL26,
PPM1B, LINC01465, CNIH4, ZDHHC4, MCM7, ACAP2, TMEM129, PDCD6, MAU2, MIR3193, SCLT1, CCNB2, WDR62, FOXO3, EZH2, TBL1XR1, KIF18B, BRD8, FRA10AC1, RPN2, H2AC11, BDP1, CDC25C, SMARCD2, TIFA,
KCTD9, CEP44, RBM39, IFTAP, MKI67, AURKA, PEX3, KCNG3, TJP1, KPNB1, NEFH, KDSR, FBP1, COG4, CCNA2, ASPM, ESRP2, GABPB1, MIR449A, MRPL51, AP1S1, KIF2C, ASF1A, TROAP, DZIP3,
SNHG11, DBP, FUT2BP, SGO1, CDCA8, SACK1D, FBXO5, UBE3D, BRWD1-AS1, NDC80, UNG, TMEM242, LBR, RAB11B, KNSTRN, TICRR, ZBTB25, HMGB2, GCLC, STX16, KIF4A, TST, DKC1, GPSM2, TUBB4B,
OVOL2, H2AC4, AP4M1, EFCAB11, SNRPD3, CDKN1B, C9orf43, KRT18, MIR663B, SMS, NEAT1, CDIN1, SNORA57, HJURP, HIVEP2, TTC5, SNHG10, KIAA1586, SIK1, OSER1, RACGAP1, HIBADH, NEIL3, DYNLT2B, SP3,
DTYMK, UBE2S, NOA1, RPS13, ZNF701, CCDC159, PCK2, DNAJA1, KLF6, PHTF2, MIS18BP1, PPARD, NUDT9, TONSL, DBF4, ATF7IP, CEP192, PABPC1, PHF1, RPS3, CNOT2, SNORD49A, HEATR5A, EPS8, RFX3,
CDCA2, WBP1, PSMA3-AS1, SYT8, CTNNB1, H3C2, PCBD2, LLGL2, JUP, H4C1, CDK1, POC5, MIR3655, TAF3, MRPL3, KMT5A, PNN, CREBRF, N4BP2, NUF2, FMNL3, KIF11, C2orf69, SGO2, PLK1,
PTGR3, VPS9D1, DLGAP5, LZTFL1, KIF18A, ESPL1, TPD52L1, H3-3B, SCAF8, TOX4, UHRF2, LRRC24, APOLD1, C4orf33, SENP1, AMOTL2, MIR3687-1, CCNG2, MGME1, TACC3, NME1, ZCCHC8, USP30, CDS1, UBALD2,
SPC24, ZFP62, DOP1A, ESS2, ALYREF, HSPE1-MOB4, H2BC8, UBA52, EXPH5, ZNF268, SNORA11B, MRPL57, CENPF, RNF223, MIR548O2, SPAG5, KIAA1143, TARS3, ARID2, RHEB, CDC20, MBD4, LDLR, SNORD43, TAF5,
LOC344967, NRCAM, TUBB2B, PRR11, KIF23, C17orf75, TSHZ1, MICOS10-NBL1, TMEM245, SLC25A24, ESR1, KCTD5, METTL25, VPS28, DYNLL2, ZBTB45, PDE8A, DYRK1A, ANAPC11, PIF1, ZBTB1, FZR1, TMEM205, FOXN2, BTG1,
MZT1, NUCB2, RPS10-NUDT3, RMND5B, PDZD11, PFKM, PSMC3, ARF6, LENG1, ARID4A, SENP6, RNF168, MS4A7, NEURL1B, FBXO34, EIF2D, SPTSSB, GBA1, SRI, CEBPE, SLC25A40, CDC25B, NDUFA2, ATAD5, ATAD3A,
ZNF165, DEPDC1B, CBX3, ARHGEF39, INCENP, PIK3R3, RFESD, CIB3, OIP5, POLR3B, LOC100128361, CCNB1, NUSAP1, ZBTB5, PRC1, FRMD6-AS1, DUSP10
